# Sclerosing Epithelioid Fibrosarcoma

Organism: Homo sapiens
Source: Harmonizome dataset DisGeNET Gene-Disease Associations
Set type: disease
Association: gene-disease associations curated from genetic association studies
Measurement: genetic association by data aggregation from genome-wide association and other genetic association studies

Genes (16):
CD24, CREB3L1, CREB3L2, CREB3L3, CTNNB1, DES, EWSR1, FUS, GLI1, KMT2A, MUC4, PAX5, SATB2, SMARCA1, TCF4, YAP1

Link: https://www.disgenet.org/browser/0/1/0/C1710026
